glutamate-tRNA(Gln) ligase activity
Rattus norvegicus, Gene Ontology annotations

Catalysis of the reaction: tRNA(Glx) + L-glutamate + ATP = glutamyl-tRNA(Glx) + diphosphate + AMP.

Identifier: GO:0050561
Synonyms: glutamate-tRNAGln ligase activity
Parent terms: is a aminoacyl-tRNA ligase activity
Aspect: molecular function
Evidence codes: IEA electronic annotation

Genes annotated directly (2):
- Ears2l1 (glutamyl-tRNA synthetase 2-like 1): enables, IEA
- Gga2 (golgi associated, gamma adaptin ear containing, ARF binding protein 2): enables, IEA
